Transcription factor: RHOXF1 (Rhox homeobox family member 1)
Species: Homo sapiens
Database: ChEA3 tissue library, lung
Content: genes co-expressed with the factor in samples of this tissue

Co-expressed genes (300):
NDUFA5P2, DDX39BP2, ATP5MFP1, SUMO2P13, GU182360.3, GU182352.6, HAUS1P2, TEDDM2P, MTND6P20, CRYGEP, AC092106.1, RP11-191A15.4, RP11-179H18.8, RCC2P5, DEFB118, RP11-928F19.3, RP11-515C16.1, CTD-2089O24.2, RP11-138H8.4, RNASE12, RP11-420B22.2, ODF4, OR2L3, AC087163.3, AC107399.1,
RP11-275N1.3, RP11-31K23.1, COX5BP6, RP11-19P22.6, IGLVI-56, AC010141.1, PRSS42P, RP11-379K17.2, RP3-384D21.2, RP11-528A10.1, TAF9P1, TAF9P2, APOOP3, RP11-266L9.3, RP11-787D11.1, FGFR3P6, RP11-864N7.1, RP11-376N17.4, BMI1P1, IGKV2-4, RP11-252O18.2, RP11-790I12.3, RP11-164C12.1, RCC2P2, RP1-107N3.1,
OR4F1P, ASB12, RP11-118B18.3, OR51B6, RP11-66C24.1, PDCL2P2, AC104389.31, HNRNPRP2, MRPS16P2, TRGVA, LRRC56, MTND5P4, OR13C2, MESTP4, RPL23AP36, ZC2HC1B, SPMIP9, RP11-98H4.1, RP11-18B16.1, SLC25A31, RP11-640N20.9, HMGB3P27, IPO7P1, CRHR1, DUX4L32,
ELL2P2, OFD1P2Y, CFC1, TLR12P, CTC-550B14.10, BNIP3P19, FAM170A, RPS26P30, RP11-5N11.1, KDM4E, ARMC12, GS1-466O4.3, LEMD1, TRAV33, OR51AB1P, OPN1MW, CCNQP1, HSPD1P8, DPRXP5, SAP25, GUCA1C, MTCO3P20, COX6B1P3, RP11-177A2.5, RP11-235P11.1,
DDX39AP1, SNRPCP6, TSPOAP1, RHPN1, RP11-116B19.2, RP11-42O15.2, BNIP3P13, E2F6P1, CTD-2278I10.6, RP11-159H20.3, TCP11X1, TMPRSS5, TRAJ24, OCM2, RP11-330H6.5, RP11-46A10.8, DUX4L45, PLEKHB1, DCST2, P4HTM, TBX22, SLC26A5, RP11-694I15.7, GCNT1P4, RP11-95P9.1,
DAP3P1, MAPK15, GEMIN2P2, DDX55P1, CR392000.1, RBM38, RPSAP7, COX6CP2, COQ8A, ARHGEF19, CH507-154B10.3, CIMIP2B, RP13-362E11.3, RPL34P23, YWHABP1, TSNAXIP1, ESPN, RP11-11N6.1, KIR2DS4, CLRN2, BNIP3P38, RP11-641A6.8, SOD1P1, RP11-416K24.1, RP1-302G2.5,
SCRT2, OR5G5P, RP11-25J3.2, RAB11FIP4, PDZD4, RP11-46H11.2, CPLX3, AC093106.6, CTD-3088G3.4, ANO7, USP17L3, CD164L2, CFAP73, SLIT1, OLIG1, AL355480.4, ACSS1, GRK2, KLRF2, BEND5, NSUN7, PRR29, GAS2L2, PSD2, HMX2,
TMEM81, AC152010.1, PRSS37, RAB25, OR6K5P, BNIP3P8, KCNJ4, C11orf16, CYP2D7, CCDC78, OR2A3P, RP11-106E7.1, GAPDHP50, LRRC46, RP11-51F16.9, CFAP119, AC009961.5, OGDHL, DRC10, CCDC74B, LRRC10B, MTCO2P12, GRXCR1, POU2AF2, CCDC17,
NDUFB8P1, EFNA3, YBX1P4, ALDOC, SOBP, BEST4, COL9A3, AP000889.1, OR4K12P, DALRD3, OR5AZ1P, CAPS, SCGB1A1, OR4D11, SH2D6, PLA2G6, EDDM3B, KCNH2, FAM110A, CARMIL2, RP11-813B8.1, DNAI1, DLG3, MAPRE3, PLEKHG7,
PHYHIPL, SPEF1, PIGZ, CCDC33, MACROD1, NPIPB15, RP11-635O16.1, AZGP1P1, ODAD1, LRRC23, ENKD1, CDS1, ZNF395, HEXD, RP11-507D14.4, HSPD1P21, HIGD1AP16, CCDC54, VWA3A, SAXO4, KIF19, RP11-95J11.1, DYNLT5, EPS8L1, LRRC71,
CFAP276, FRG2JP, CFAP90, EPPIN-WFDC6, DNAAF3, MT3, CFAP91, IGKV2OR2-10, SYNDIG1, FOXJ1, RP11-804F13.2, RCOR2, CFAP44, CCDC146, FABP6, SPAG8, TAFAZZIN, ZBBX, WFDC6, BSPRY, TRAJ38, GJC3, RASD2, RIBC1, CFAP53,
SH3GLB2, IGSF21, NCAM1, OVGP1, ANKZF1, SOX14, MARCHF10, HPCA, TSPAN1, DENND6B, RFX3, USP43, FEZF1, BCL9P1, RP11-346C16.6, OSBPL9P1, DAQB-143M3.10, OR52N2, IL9R, CHKB, HTR2C, RSPO4, GPR162, KCNA2, DPYSL5
